INSYN1 (Homo sapiens): relations recorded in curated interaction databases

INSYN1 interacts with ABI2 (IntAct/BioGRID) [PMID 32296183]; AKAP13 (BioGRID) [PMID 33961781]; AP1B1 (BioGRID) [PMID 33961781]; AP2A1 (BioGRID) [PMID 33961781]; AP2A2 (BioGRID) [PMID 33961781]; AP2M1 (BioGRID) [PMID 33961781]; AP2S1 (BioGRID) [PMID 33961781]; ARC (BioGRID) [PMID 33961781]; ARMC8 (BioGRID) [PMID 33961781]; ATF2 (BioGRID) [PMID 33961781]; ATF7 (BioGRID) [PMID 33961781]; BANP (BioGRID) [PMID 33961781]; BBLN (BioGRID) [PMID 33961781]; BEND3 (BioGRID) [PMID 33961781]; BIRC6 (BioGRID) [PMID 33961781]; BLOC1S2 (BioGRID) [PMID 33961781]; BLOC1S6 (IntAct/BioGRID) [PMID 32296183]; BORCS5 (BioGRID) [PMID 33961781]; BORCS6 (IntAct/BioGRID) [PMID 32296183, 33961781]; BORCS7 (BioGRID) [PMID 33961781]; C19orf25 (IntAct/BioGRID) [PMID 32296183]; C19orf44 (BioGRID) [PMID 33961781]; C1orf122 (BioGRID) [PMID 33961781]; CAVIN1 (BioGRID) [PMID 33961781]; CCDC146 (IntAct/BioGRID) [PMID 32296183].
INSYN1 interacts with CCDC22 (BioGRID) [PMID 33961781]; CCDC85C (BioGRID) [PMID 33961781]; CCDC93 (BioGRID) [PMID 33961781]; CDK5RAP2 (BioGRID) [PMID 33961781]; CEBPG (BioGRID) [PMID 33961781]; CENPH (BioGRID) [PMID 33961781]; CEP135 (BioGRID) [PMID 33961781]; CEP170 (BioGRID) [PMID 33961781]; CEP170B (BioGRID) [PMID 33961781]; CHD4 (BioGRID) [PMID 33961781]; COG2 (BioGRID) [PMID 33961781]; COG4 (BioGRID) [PMID 33961781]; COMMD1 (BioGRID) [PMID 33961781]; COMMD10 (BioGRID) [PMID 33961781]; COMMD2 (BioGRID) [PMID 33961781]; COMMD3 (BioGRID) [PMID 33961781]; COMMD5 (BioGRID) [PMID 33961781]; COMMD7 (BioGRID) [PMID 33961781]; COMMD8 (BioGRID) [PMID 33961781]; COMMD9 (BioGRID) [PMID 33961781]; CORO1A (BioGRID) [PMID 33961781]; CREB5 (BioGRID) [PMID 33961781]; CTNNAL1 (BioGRID) [PMID 33961781]; DAPK3 (BioGRID) [PMID 33961781]; DCTN3 (BioGRID) [PMID 33961781].
INSYN1 interacts with DENND10 (BioGRID) [PMID 33961781]; DMD (BioGRID) [PMID 33961781]; DTNA (BioGRID) [PMID 33961781]; DTNB (IntAct/BioGRID) [PMID 32296183, 33961781]; EAPP (BioGRID) [PMID 33961781]; EIPR1 (BioGRID) [PMID 33961781]; EML3 (BioGRID) [PMID 33961781]; EML4 (BioGRID) [PMID 33961781]; EPS15 (BioGRID) [PMID 33961781]; EPS15L1 (BioGRID) [PMID 33961781]; ERC1 (BioGRID) [PMID 33961781]; EXOC3 (BioGRID) [PMID 33961781]; EXOC4 (BioGRID) [PMID 33961781]; EXOC7 (BioGRID) [PMID 33961781]; GABARAPL2 (IntAct/BioGRID) [PMID 32296183]; GID4 (BioGRID) [PMID 33961781]; GOLGA3 (BioGRID) [PMID 33961781]; H1-4 (IntAct/BioGRID) [PMID 30021884]; HAUS3 (BioGRID) [PMID 33961781]; HDAC3 (BioGRID) [PMID 33961781]; HMMR (BioGRID) [PMID 33961781]; HOMER1 (BioGRID) [PMID 33961781]; HOMER2 (BioGRID) [PMID 33961781]; IFT74 (BioGRID) [PMID 33961781]; IFT81 (BioGRID) [PMID 33961781].
INSYN1 interacts with INPPL1 (BioGRID) [PMID 33961781]; JUN (BioGRID) [PMID 33961781]; KANSL2 (BioGRID) [PMID 33961781]; KIF11 (BioGRID) [PMID 33961781]; KIF20A (BioGRID) [PMID 33961781]; KIF2C (BioGRID) [PMID 33961781]; KIF3A (BioGRID) [PMID 33961781]; KIF5A (BioGRID) [PMID 33961781]; KIF5B (BioGRID) [PMID 33961781]; KIF5C (BioGRID) [PMID 33961781]; KLC2 (BioGRID) [PMID 33961781]; KLC4 (BioGRID) [PMID 33961781]; KXD1 (BioGRID) [PMID 33961781]; MAEA (BioGRID) [PMID 33961781]; MAP4K4 (BioGRID) [PMID 33961781]; MCRS1 (IntAct/BioGRID) [PMID 32296183, 33961781]; MED28 (BioGRID) [PMID 33961781]; MED30 (BioGRID) [PMID 33961781]; MED4 (BioGRID) [PMID 33961781]; MINK1 (BioGRID) [PMID 33961781]; MKLN1 (BioGRID) [PMID 33961781]; MRPS26 (BioGRID) [PMID 33961781]; NCOR1 (BioGRID) [PMID 33961781]; NCOR2 (BioGRID) [PMID 33961781]; NDE1 (BioGRID) [PMID 33961781].
INSYN1 interacts with NEK9 (BioGRID) [PMID 33961781]; NIN (BioGRID) [PMID 33961781]; ODF2L (BioGRID) [PMID 33961781]; OIP5 (BioGRID) [PMID 33961781]; OSBPL1A (BioGRID) [PMID 33961781]; PBX3 (IntAct/BioGRID) [PMID 32296183]; PCNT (BioGRID) [PMID 33961781]; PHLDB3 (BioGRID) [PMID 33961781]; PIBF1 (BioGRID) [PMID 33961781]; PKD2 (BioGRID) [PMID 33961781]; PKN1 (BioGRID) [PMID 33961781]; PKN2 (BioGRID) [PMID 33961781]; PKN3 (BioGRID) [PMID 33961781]; PLD1 (BioGRID) [PMID 33961781]; PLD2 (BioGRID) [PMID 33961781]; POC1A (BioGRID) [PMID 33961781]; POC1B (BioGRID) [PMID 33961781]; PPP1CC (IntAct/BioGRID) [PMID 21382349, 23080069]; PRMT3 (BioGRID) [PMID 33961781]; PRPF8 (BioGRID) [PMID 33961781]; RABEP1 (BioGRID) [PMID 33961781]; RABEP2 (BioGRID) [PMID 33961781]; RABGAP1L (BioGRID) [PMID 33961781]; RABGEF1 (BioGRID) [PMID 33961781]; REXO5 (BioGRID) [PMID 33961781].
INSYN1 interacts with RGPD5 (BioGRID) [PMID 33961781]; RGPD6 (BioGRID) [PMID 33961781]; RGPD8 (BioGRID) [PMID 33961781]; RMDN3 (BioGRID) [PMID 33961781]; RMND5A (BioGRID) [PMID 33961781]; RNF20 (BioGRID) [PMID 33961781]; RNF40 (BioGRID) [PMID 33961781]; RPGRIP1L (BioGRID) [PMID 33961781]; RUFY3 (BioGRID) [PMID 33961781]; RUNX1T1 (BioGRID) [PMID 33961781]; SASS6 (BioGRID) [PMID 33961781]; SCAI (BioGRID) [PMID 33961781]; SKA1 (BioGRID) [PMID 33961781]; SLAMF9 (BioGRID) [PMID 33961781]; SLC4A1AP (BioGRID) [PMID 33961781]; SNAP47 (BioGRID) [PMID 33961781]; SNAPIN (IntAct/BioGRID) [PMID 32296183, 33961781]; SNTA1 (BioGRID) [PMID 33961781]; SNTB1 (BioGRID) [PMID 33961781]; SNTB2 (BioGRID) [PMID 33961781]; STAT2 (BioGRID) [PMID 33961781]; TFPT (BioGRID) [PMID 33961781]; THAP11 (BioGRID) [PMID 33961781]; TNIK (BioGRID) [PMID 33961781]; TRAF3IP1 (IntAct) [PMID 31413325].
INSYN1 interacts with TRIOBP (BioGRID) [PMID 33961781]; TRIP11 (BioGRID) [PMID 33961781]; TSPYL4 (BioGRID) [PMID 33961781]; TSSC4 (BioGRID) [PMID 33961781]; UACA (BioGRID) [PMID 33961781]; UBR4 (BioGRID) [PMID 33961781]; UTRN (BioGRID) [PMID 33961781]; VARS1 (BioGRID) [PMID 33961781]; VPS50 (BioGRID) [PMID 33961781]; VPS52 (BioGRID) [PMID 33961781]; VPS53 (BioGRID) [PMID 33961781]; WASH3P (BioGRID) [PMID 33961781]; WASH6P (BioGRID) [PMID 33961781]; WASHC3 (IntAct/BioGRID) [PMID 32296183, 33961781]; WDCP (BioGRID) [PMID 33961781]; WDR26 (BioGRID) [PMID 33961781]; ZFC3H1 (BioGRID) [PMID 33961781]; ZGPAT (BioGRID) [PMID 33961781]; ZNHIT2 (BioGRID) [PMID 33961781].